Organism: Homo sapiens
Source: miEAA, SM2miR mature

microRNAs (32):
- hsa-miR-103a-3p
- hsa-miR-107
- hsa-miR-127-3p
- hsa-miR-129-2-3p
- hsa-miR-16-5p
- hsa-miR-181d-5p
- hsa-miR-182-5p
- hsa-miR-191-5p
- hsa-miR-193a-3p
- hsa-miR-193a-5p
- hsa-miR-19a-3p
- hsa-miR-20a-5p
- hsa-miR-20b-5p
- hsa-miR-214-3p
- hsa-miR-22-3p
- hsa-miR-23b-3p
- hsa-miR-24-3p
- hsa-miR-25-3p
- hsa-miR-25-5p
- hsa-miR-27a-3p
- hsa-miR-29a-3p
- hsa-miR-29b-3p
- hsa-miR-30b-5p
- hsa-miR-31-5p
- hsa-miR-320a-3p
- hsa-miR-34b-3p
- hsa-miR-378a-3p
- hsa-miR-409-5p
- hsa-miR-494-3p
- hsa-miR-570-3p
- hsa-miR-760
- hsa-miR-93-5p

microRNA set: 5-aza-2'-deoxycytidine (5-Aza-CdR) + trichostatin A(TSA)
